# olfactory receptor activity (GO:0004984)

Organism: Homo sapiens
Source: miEAA, GO Annotations indirect mature

microRNAs (198):
hsa-let-7e-5p, hsa-miR-106b-5p, hsa-miR-1228-3p, hsa-miR-1236-5p, hsa-miR-1264, hsa-miR-1268a, hsa-miR-1268b, hsa-miR-1269a, hsa-miR-1269b, hsa-miR-128-3p, hsa-miR-1285-3p, hsa-miR-1292-3p, hsa-miR-1298-3p, hsa-miR-1303, hsa-miR-1323, hsa-miR-143-3p, hsa-miR-146b-5p, hsa-miR-148a-3p, hsa-miR-148b-3p, hsa-miR-153-5p, hsa-miR-1827, hsa-miR-18a-3p, hsa-miR-1910-3p, hsa-miR-196a-3p, hsa-miR-1972,
hsa-miR-200c-5p, hsa-miR-2114-5p, hsa-miR-216a-3p, hsa-miR-2355-3p, hsa-miR-24-3p, hsa-miR-2467-3p, hsa-miR-25-3p, hsa-miR-26b-5p, hsa-miR-298, hsa-miR-302a-5p, hsa-miR-3120-5p, hsa-miR-3154, hsa-miR-3183, hsa-miR-3187-5p, hsa-miR-3189-3p, hsa-miR-32-5p, hsa-miR-335-5p, hsa-miR-342-3p, hsa-miR-3612, hsa-miR-3613-3p, hsa-miR-3614-5p, hsa-miR-3616-5p, hsa-miR-363-3p, hsa-miR-3664-5p, hsa-miR-367-3p,
hsa-miR-3671, hsa-miR-3672, hsa-miR-3679-3p, hsa-miR-3681-3p, hsa-miR-3682-5p, hsa-miR-3689d, hsa-miR-377-5p, hsa-miR-383-3p, hsa-miR-3978, hsa-miR-4252, hsa-miR-4257, hsa-miR-4269, hsa-miR-4279, hsa-miR-4284, hsa-miR-4299, hsa-miR-431-5p, hsa-miR-432-5p, hsa-miR-4476, hsa-miR-4493, hsa-miR-450a-1-3p, hsa-miR-4517, hsa-miR-4522, hsa-miR-4529-3p, hsa-miR-4537, hsa-miR-455-3p,
hsa-miR-4645-5p, hsa-miR-4673, hsa-miR-4695-5p, hsa-miR-4708-5p, hsa-miR-4714-3p, hsa-miR-4715-3p, hsa-miR-4723-3p, hsa-miR-4723-5p, hsa-miR-4733-3p, hsa-miR-4746-3p, hsa-miR-4747-5p, hsa-miR-4753-5p, hsa-miR-4755-3p, hsa-miR-4762-5p, hsa-miR-4765, hsa-miR-4770, hsa-miR-4775, hsa-miR-4786-3p, hsa-miR-4793-3p, hsa-miR-4797-5p, hsa-miR-5009-5p, hsa-miR-500a-3p, hsa-miR-500a-5p, hsa-miR-501-5p, hsa-miR-508-5p,
hsa-miR-5087, hsa-miR-5093, hsa-miR-5186, hsa-miR-5189-5p, hsa-miR-5191, hsa-miR-5196-5p, hsa-miR-539-5p, hsa-miR-542-3p, hsa-miR-548ao-5p, hsa-miR-548as-3p, hsa-miR-548ax, hsa-miR-548o-3p, hsa-miR-550a-3p, hsa-miR-554, hsa-miR-5582-3p, hsa-miR-5582-5p, hsa-miR-5585-5p, hsa-miR-5586-3p, hsa-miR-5588-3p, hsa-miR-5690, hsa-miR-5693, hsa-miR-5698, hsa-miR-570-3p, hsa-miR-573, hsa-miR-607,
hsa-miR-6085, hsa-miR-6086, hsa-miR-6088, hsa-miR-6089, hsa-miR-612, hsa-miR-6134, hsa-miR-629-5p, hsa-miR-6499-3p, hsa-miR-650, hsa-miR-6500-3p, hsa-miR-6503-3p, hsa-miR-6511a-5p, hsa-miR-6512-3p, hsa-miR-6516-5p, hsa-miR-661, hsa-miR-665, hsa-miR-668-3p, hsa-miR-671-5p, hsa-miR-6715b-5p, hsa-miR-6720-5p, hsa-miR-6731-3p, hsa-miR-6746-5p, hsa-miR-6752-3p, hsa-miR-676-3p, hsa-miR-6769b-3p,
hsa-miR-6771-5p, hsa-miR-6776-5p, hsa-miR-6780a-3p, hsa-miR-6799-5p, hsa-miR-6801-3p, hsa-miR-6810-3p, hsa-miR-6813-3p, hsa-miR-6817-3p, hsa-miR-6821-5p, hsa-miR-6825-5p, hsa-miR-6834-3p, hsa-miR-6839-3p, hsa-miR-6840-3p, hsa-miR-6845-3p, hsa-miR-6849-3p, hsa-miR-6851-5p, hsa-miR-6860, hsa-miR-6861-5p, hsa-miR-6864-3p, hsa-miR-6870-5p, hsa-miR-6873-3p, hsa-miR-6876-5p, hsa-miR-6880-5p, hsa-miR-6881-3p, hsa-miR-6886-3p,
hsa-miR-6888-3p, hsa-miR-6895-5p, hsa-miR-7-5p, hsa-miR-7110-3p, hsa-miR-7111-3p, hsa-miR-7111-5p, hsa-miR-759, hsa-miR-764, hsa-miR-766-3p, hsa-miR-7703, hsa-miR-7847-3p, hsa-miR-7977, hsa-miR-8058, hsa-miR-8064, hsa-miR-8065, hsa-miR-8485, hsa-miR-873-3p, hsa-miR-876-3p, hsa-miR-877-3p, hsa-miR-92a-3p, hsa-miR-92b-3p, hsa-miR-938, hsa-miR-939-3p
